Gene set: Gprotein-gamma
Species: Homo sapiens
Database: Enrichr library Pfam InterPro Domains
Set type: genes whose proteins contain a domain or belong to a family
Resource: ftp://ftp.ebi.ac.uk/pub/databases/interpro/

Genes (15):
- GNGT1 (G protein subunit gamma transducin 1)
- RGS9 (regulator of G protein signaling 9)
- GNGT2 (G protein subunit gamma transducin 2)
- GNG7 (G protein subunit gamma 7)
- GNG12 (G protein subunit gamma 12)
- GNG3 (G protein subunit gamma 3)
- IPR001770
- GNG5 (G protein subunit gamma 5)
- GNG11 (G protein subunit gamma 11)
- GNG2 (G protein subunit gamma 2)
- GNG10 (G protein subunit gamma 10)
- GNG13 (G protein subunit gamma 13)
- GNG8 (G protein subunit gamma 8)
- RGS11 (regulator of G protein signaling 11)
- GNG4 (G protein subunit gamma 4)
